Organism: Homo sapiens
Source: DisGeNET, all sources
Class: Neoplastic Process

Score below 0.1, mostly text-mined (31):
- NPM1 (nucleophosmin 1)
- KMT2A (lysine methyltransferase 2A)
- PDGFRA (platelet derived growth factor receptor alpha)
- FIP1L1 (factor interacting with PAPOLA and CPSF1)
- FLT3 (fms related receptor tyrosine kinase 3)
- KIT (KIT proto-oncogene, receptor tyrosine kinase)
- LYZ (lysozyme)
- MYH11 (myosin heavy chain 11)
- RARA (retinoic acid receptor alpha)
- ABL1 (ABL proto-oncogene 1, non-receptor tyrosine kinase)
- BCR (BCR activator of RhoGEF and GTPase)
- RUNX1 (RUNX family transcription factor 1)
- CBFB (core-binding factor subunit beta)
- HLA-B (major histocompatibility complex, class I, B)
- HTC2 (hypertrichosis 2 (generalized, congenital))
- JAK2 (Janus kinase 2)
- KRAS (KRas proto-oncogene, GTPase)
- CD99 (CD99 molecule (Xg blood group))
- MPO (myeloperoxidase)
- NFE2 (nuclear factor, erythroid 2)
- OGG1 (8-oxoguanine DNA glycosylase)
- PML (PML nuclear body scaffold)
- PTPN11 (protein tyrosine phosphatase non-receptor type 11)
- CLEC11A (C-type lectin domain containing 11A)
- SPN (sialophorin)
- CXCR4 (C-X-C motif chemokine receptor 4)
- MLLT10 (MLLT10 histone lysine methyltransferase DOT1L cofactor)
- IKZF1 (IKAROS family zinc finger 1)
- CD274 (CD274 molecule)
- DERL1 (derlin 1)
- ADGRA3 (adhesion G protein-coupled receptor A3)

Disease: Sarcoma, Myeloid
UMLS: C4721505
